Organism: Drosophila melanogaster
Source: Gene Ontology annotations
Aspect: biological process
Evidence codes: IMP mutant phenotype

Genes annotated directly (1):
- ort (ora transientless): involved in, IMP PMID:12745634

Further genes annotated to more specific terms (2):
eag Sh

GO term: response to ether
Any process that results in a change in state or activity of a cell or an organism (in terms of movement, secretion, enzyme production, gene expression, etc.) as a result of a ether stimulus.
Identifier: GO:0045472
Parent terms: is a response to oxygen-containing compound
Child terms with annotated genes: behavioral response to ether (2)
